# GZF1 (GDNF inducible zinc finger protein 1)

Organism: Homo sapiens
Source: ChEA3 tissue library, lung
Content: genes co-expressed with the factor in samples of this tissue

Co-expressed genes (300):
USP24P1, PHKA1, IARS1, USP32, AARS1, PHF2P2, XPOT, ATP2B1, ENTPD6, OSGIN1, HSPA9, TSSK5P, NECAB2, ZFP91, TNFRSF10B, INTS2, MTFR1, GCN1, MSTO2P, DHX15, XRN2, FAN1, SMCR8, XPO7, MAPK6,
NCOA3, SOCS7, HYOU1, OSBP, RPL9P29, IBTK, FAM199X, EIF2S3, RNF138P2, SYT1, MAFG, ENTR1, BLTP2, SUPT16H, ABHD12, PKM, ZNF146, ELP1, GRAMD1B, ASB7, CH17-296N19.1, SELENOI, PYCR1, CDC25B, ACLY,
STK35, NOMO3, AL589743.1, SMG8, EPRS1, DHX40, MAK16, PRKCA, MTHFD2, DARS2, ATRN, MYO1E, GAGE10, CNOT1, POLR3D, SPIN3, LINC00328-2P, GOLGA5, SLC39A14, SEC23B, RAD23B, PSAT1, ECPAS, CCT3, RP11-173M1.5,
PTPDC1, SLC23A2, TASOR2, TRAM1L1, FADS1, YWHAG, OXSR1, GANAB, TSR1, CCAR2, ELK1, SF3B3, PCDHA3, MARS1, TNPO1, CLTC, CAMSAP1, MIS12, ATP2A2, ACSL3, RPL4, TMX2P1, TRIM25, NQO1, NOP9,
RAB10, NANP, PFN2, TOMM70, SCD, SHLD2, LARS1, PVR, UBFD1, GGT8P, DDX21, INTS14, TCEA1, JADE3, AMIGO2, MTX3, MTMR4, SOCS4, AAGAB, SMYD5, DHX34, RRN3, RBM12, OCRL, NLE1,
SRSF1, CCT7, PGAM1P7, LANCL1, SRGAP2D, ANKRD52, PRMT5, ZNF300, MGAT5B, MRPS27, EIF4B, FTSJ3, PRDM4, LDAH, RP11-219A15.1, AC027612.4, DHX9, MINPP1, URB2, SNX18P23, RAC1P9, ME1, STT3B, AC011290.5, PAICS,
P4HB, AP2B1, FAF2, CYB5B, RRP1B, IRAK1, ADGRA3, CAD, SRXN1, FOXRED2, PTPN11, POLR2B, GINS1, SLC7A11, ETF1, BAZ1B, RBM27, KLHL15, AADAT, NRCAM, PCDHA2, PDCD11, AC090094.1, MID1, SSRP1,
IPO5, GART, CHUK, RP11-496I2.5, HEATR3, NOL6, GFM2, MBTPS2, SLC6A6, WASHC5, TRIM16, NONO, PCDHAC1, LPGAT1, RUMY3, LRRC59, MTNAP1, AKAP10, LTB4R2, FICD, ELOVL5, DDX3X, CANX, PATL1, RFWD3,
TBX18, ATG16L1, AFG3L2, CENPB, CHD8, GEMIN5, MSTO1, RP11-458I7.1, DHX32, SENP3, UGDH, NUDT21, ADAM9, TRUB1, GCLC, KDM5C, SLC35A2, TLR6, EFTUD2, SLC4A2, LONP1, SPAG5, MRPS35, IPO7, CBX8,
GARS1, UBE2O, GALNT7, TOP3A, AHCY, AJUBA, DLAT, DDOST, RP11-210N13.1, SMAD3, HNRNPA1P49, HUWE1, WDCP, ZBTB39, UBQLN4, FASN, CDK16, SREBF1, AEN, METTL13, RBM10, TRAF7, SNX12, FOXK2, XPO1,
PPFIA3, SEC23A, PRAG1, DHX33, PDIA6, TKT, TIGD2, EDC4, TOPBP1, NOLC1, MAP7D2, PLK4, VIRMA, LTAP1, CNTN1, IARS2, VPS35, LRP8, NCBP1, CHMP7, SHMT2, TRPC1, SETD7, FH, MAP7,
ANAPC1, IFITM10, RPL7A, PGD, TMED7, SMARCAD1, MLEC, ARFGEF2, POLR1B, RALGAPB, MYOF, SNX18P7, NUP188, MTIF2, SOCS6, USP22, ASPDH, HEATR1, MAN1B1, DHX38, ATXN7L3, FANCI, RP11-241F15.10, TRIM37, ZNF592
